Organism: Macaca mulatta
Source: Gene Ontology annotations
Aspect: biological process
Evidence codes: IEA electronic annotation

Genes annotated directly (3):
- DGKQ (diacylglycerol kinase theta): involved in, IEA
- CD40 (CD40 molecule): involved in, IEA
- EGFR (epidermal growth factor receptor): involved in, IEA

GO term: positive regulation of protein kinase C signaling
Any process that increases the frequency, rate, or extent of a series of reactions, mediated by the intracellular serine/threonine kinase protein kinase C, which occurs as a result of a single trigger reaction or compound.
Identifier: GO:0090037
Synonyms: positive regulation of protein kinase C signalling cascade
Parent terms: is a regulation of protein kinase C signaling; is a positive regulation of intracellular signal transduction
Regulates: positively regulates protein kinase C signaling
